TJAP1
Homo sapiens, miEAA, miRTarBase mature

microRNAs (75):
hsa-miR-1237-5p, hsa-miR-1252-3p, hsa-miR-1273h-5p, hsa-miR-1296-3p, hsa-miR-132-3p, hsa-miR-134-5p, hsa-miR-191-5p, hsa-miR-194-5p, hsa-miR-200b-3p, hsa-miR-200c-3p, hsa-miR-212-3p, hsa-miR-2392, hsa-miR-30b-3p, hsa-miR-30c-1-3p, hsa-miR-30c-2-3p, hsa-miR-3118, hsa-miR-3164, hsa-miR-320a-3p, hsa-miR-330-3p, hsa-miR-331-3p, hsa-miR-342-3p, hsa-miR-3689a-3p, hsa-miR-3689b-3p, hsa-miR-3689c, hsa-miR-377-3p,
hsa-miR-377-5p, hsa-miR-429, hsa-miR-4425, hsa-miR-4447, hsa-miR-4472, hsa-miR-4481, hsa-miR-4488, hsa-miR-4496, hsa-miR-4640-5p, hsa-miR-4650-5p, hsa-miR-4697-5p, hsa-miR-4720-3p, hsa-miR-4726-5p, hsa-miR-4745-5p, hsa-miR-4755-3p, hsa-miR-483-3p, hsa-miR-488-3p, hsa-miR-5093, hsa-miR-518d-5p, hsa-miR-518e-5p, hsa-miR-518f-5p, hsa-miR-519a-5p, hsa-miR-519b-5p, hsa-miR-519c-5p, hsa-miR-520c-5p,
hsa-miR-520g-5p, hsa-miR-522-5p, hsa-miR-523-5p, hsa-miR-526a-5p, hsa-miR-5681a, hsa-miR-6077, hsa-miR-6086, hsa-miR-655-5p, hsa-miR-6730-5p, hsa-miR-6762-5p, hsa-miR-6779-5p, hsa-miR-6780a-5p, hsa-miR-6788-5p, hsa-miR-6808-3p, hsa-miR-6820-3p, hsa-miR-6845-5p, hsa-miR-6846-5p, hsa-miR-6848-5p, hsa-miR-7-5p, hsa-miR-744-5p, hsa-miR-758-3p, hsa-miR-802, hsa-miR-8065, hsa-miR-887-5p, hsa-miR-92a-1-5p
